P2Y purinoceptor 14 (P2RY14)
Therapeutic Target Database, literature-reported target

Gene: P2RY14
Synonyms: UDP-glucose receptor; P2Y14; KIAA0001; GPR105; G-protein coupled receptor 105
Function: Receptor for UDP-glucose and other UDP-sugar coupled to G-proteins. Not activated by ATP, ADP, UTP or ATP.

Drugs by highest clinical status
Investigative: PPTN (antagonist); 2-thio-UDP (agonist); MRS2905 (agonist); MRS2690 (agonist); UDP-glucuronic acid (agonist); alpha.beta-methylene-2-thio-UDP (agonist); MRS2802 (agonist); UDP-glucose (agonist)
